DUXA (double homeobox A)
Homo sapiens, ChEA3 tissue library, circulatory

Content: genes co-expressed with the factor in samples of this tissue

Co-expressed genes (300):
AC016717.1, ZNF699, AC023347.2, KRTAP6-1, TMEM132D, FAM177A1, KRTAP21-2, PNLIPRP3, PI3, KRTAP7-1, KRTAP19-1, ODR4, RP11-95M15.2, RP11-709A23.2, RP11-629O19.1, ZNF17, TRIM23, RARRES2P11, NAA35, RP11-337A23.5, RBMY3AP, ZNF542P, RFESDP1, MMAA, ERGIC2,
PNPLA8, GPR42, STK32A, TFF1, RPL35P6, ASIC5, ZNF861P, AC006335.11, KRT8P30, FOXE1, A1CF, ZNF569, CTXND1, TGDS, RHCG, TMEM232, SLC41A2, TFF2, KRTAP21-3, OR14I1, RLIG1, KRTAP20-1, ZNF721, HSPE1P8, RP11-443F16.1,
MR1, CTD-3092A11.1, RP11-10A14.8, RP1-154J13.3, SIGLEC30P, UBE2Q2P8, RP11-468N14.10, AL353662.1, VN1R3, ZNF676, TBC1D23, MEP1B, RNF43, VCPIP1, BNIP3P1, RUBCNL, TSSC2, MKRN2OS, COX6B1P3, PLEKHM3, ENTPD3, DIRC3, SCG2, TMEM38B, AC107982.4,
RP11-480N24.4, CP, ZNF10, RP11-457M11.6, RP11-449H3.3, HSD3BP2, HDIP1, EVI5, FCF1P7, RASAL1, NBPF26, AC074338.4, MAGEB10, AC007679.4, DIO2, RP11-3K24.2, RP11-76H14.2, CLPS, CTD-3105H18.5, TMPRSS11A, RSPH3, GS1-124K5.2, SERPINB11, NDUFS5P3, TARS3,
RP11-159F24.2, EIF4E2P2, SYTL3, SNRPEP5, SPMIP2, ZNF682, KLF3P1, AC006042.8, RP5-1118D24.2, NCF1B, CCL8, FFAR1, RPL37P1, RP11-741G21.1, SPAG11B, CTD-3066C23.1, RP11-142L4.2, ILDR1, OR4F13P, RP11-102M11.1, RP11-820K3.3, CTD-2647E9.1, AC108059.2, RP11-108K3.5, DGKB,
CDKL3, RPL21P24, AL049794.1, NDUFB9P1, BARX1, RP11-1134I14.2, FCGR1A, TTYH2, ZUP1, HIGD1AP3, RP11-68I18.2, PTGS2, RALGAPA1P1, SPATA13, PTPN22, CEP85L, CEP83, C1DP4, ANKRD26P1, RP11-1110J8.1, CYCSP30, SGTB, AL132640.1, SUGT1P2, GTF2H2C,
PVRIG, NBPF10, FAT2, SPRR2F, RP11-141C7.5, RPL13AP, RP1-128O3.6, HELQ, TRAJ32, C1GALT1P1, GAPT, CD8B, FBXO33, CEACAM4, RP11-829H16.1, CDKN2AIP, CTD-2309H9.4, CTD-2006C1.13, TNIP3, AC073476.1, RP11-432M8.13, EMX1, HMGN2P9, ATP5MKP1, FAM238A,
RGS2, RP6-22P16.1, NDUFB10P1, RP3-477M7.5, CTD-2200P10.3, CTD-2353N24.1, TTLL10, TEX14, EIF4A1P12, BBS7, F5, CYCSP43, GPR55, RP11-420K14.1, RP11-271C24.3, BMAL1, TMPRSS11CP, CCNH, RP11-63A23.2, RPS29P12, EFCAB14P1, OPA1, FCGR1CP, OR10AA1P, EIF4A1P11,
AC007389.2, HIGD1AP14, CCDC186, CFHR4, PLA2G2C, SULT6B1, RP11-589N15.1, SETP7, MTCO2P33, MKRN3, ZNF735, RP11-190C22.1, RP11-790I12.6, LAIR2, GNPDA2, TRAV5, GARIN4, RPL30P11, CYCSP44, RPL39P28, TRAJ4, LCA5L, CTD-2515C13.1, GS1-115M3.4, CTD-2057J6.2,
SMIM11P1, TMPOP1, RP11-446P9.1, CTC-398G3.1, RPL17P11, RASA2, TMEM114, PTP4A1P5, RP11-618I10.3, CYCSP1, AC004920.2, RP11-704M14.2, KLF2P1, FAM133CP, RP11-158I9.1, H2BC2P, NBPF14, BARX2, FCGR1BP, MRPL40P1, FOXH1, GZMA, SSX5, RP11-164O23.5, GFI1,
RPSAP73, ZAR1L, RPS12P27, SOSTDC1, RP11-622A1.1, MAP9, SPANXN2, RP13-198D9.4, SDR42E2, SEC14L4, RP11-1217F2.1, FOXI3, MTCO3P8, ADRA2B, PALS1, CIRSR, RP11-791G16.5, ZNF571, SRRM1P3, ANAPC4, MOB3C, MIOX, EIF1P1, LAMTOR3P2, HMGB3P18,
RPL37P10, RABGEF1, RP11-178C3.1, CYCSP28, DPPA5P1, BAAT, GOLGA8F, POLR3GP1, RPL31P9, NAPSB, SPANXN4, TPSD1, NSUN6, MARK2P4, CTD-2370N5.3, RP11-834C11.12, AC139085.2, GPATCH11P1, TUBD1, SMIM35, ELOCP33, A2ML1, RP11-331H13.1, AC009362.2, AGGF1P6
